Organism: Aspergillus nidulans FGSC A4
Source: Gene Ontology annotations
Aspect: biological process
Evidence codes: IBA biological aspect of ancestor

Genes annotated directly (1):
- ANIA_00387 (deoxyribodipyrimidine photo-lyase PHR1): involved in, IBA

GO term: circadian regulation of gene expression
Any process that modulates the frequency, rate or extent of gene expression such that an expression pattern recurs with a regularity of approximately 24 hours.
Identifier: GO:0032922
Parent terms: is a circadian rhythm; is a regulation of gene expression
